# cfa-miR-8834b

Organism: Canis lupus familiaris
Source: miRDB v6.0
Method: targets predicted by MirTarget, scored from 50 to 100; a score above 80 is most likely real

Predicted targets, score 80 to 90 (19):
- DNAAF1 (dynein axonemal assembly factor 1)
- ETF1 (eukaryotic translation termination factor 1)
- TENT5A (terminal nucleotidyltransferase 5A)
- APOBEC4 (apolipoprotein B mRNA editing enzyme catalytic polypeptide like 4)
- ELAVL2 (ELAV like RNA binding protein 2)
- DIRAS2 (DIRAS family GTPase 2)
- TMPRSS13 (transmembrane serine protease 13)
- IQUB (IQ motif and ubiquitin domain containing)
- KPNA1 (karyopherin subunit alpha 1)
- DAPL1 (death associated protein like 1)
- RAB27B (RAB27B, member RAS oncogene family)
- SPINT2 (serine peptidase inhibitor, Kunitz type 2)
- P2RY13 (purinergic receptor P2Y13)
- CLPB (ClpB family mitochondrial disaggregase)
- NCBP1 (nuclear cap binding protein subunit 1)
- ZBTB43 (zinc finger and BTB domain containing 43)
- SCYL3 (SCY1 like pseudokinase 3)
- HSPA14 (heat shock protein family A (Hsp70) member 14)
- UBE2D3 (ubiquitin conjugating enzyme E2 D3)

Predicted targets, score 90 to 100 (4):
MID2, MKRN3, PELO, PROSER1

Transcript models since retired from RefSeq, score 80 or more (30):
XM_003433553, XM_005615385, XM_005621128, XM_005622428, XM_005626427, XM_005626679, XM_005626681, XM_005626685, XM_005626687, XM_005628257, XM_005628775, XM_005639312, XM_005642476, XM_014108583, XM_014109703, XM_014110243, XM_014110501, XM_014113859, XM_014115131, XM_014115203, XM_014115204, XM_014115205, XM_014117666, XM_014117667, XM_014117797,
XM_014118122, XM_014122399, XM_014122766, XM_545633, XM_845560
